inositol-1,3,4-trisphosphate 1-phosphatase activity
Candida parapsilosis CDC317, Gene Ontology annotations

Catalysis of the reaction: D-myo-inositol 1,3,4-trisphosphate + H2O = myo-inositol 3,4-bisphosphate + phosphate.

Identifier: GO:0052829
Parent terms: is a inositol trisphosphate phosphatase activity
Aspect: molecular function
Evidence codes: IEA electronic annotation

Genes annotated directly (1):
- CPAR2_603180 (uncharacterized protein): enables, IEA
